calcitonin receptor activity
Bos taurus, Gene Ontology annotations

Combining with calcitonin and transmitting the signal across the membrane by activating an associated G-protein; promotes the exchange of GDP for GTP on the alpha subunit of a heterotrimeric G-protein complex.

Identifier: GO:0004948
Parent terms: is a calcitonin family receptor activity
Aspect: molecular function
Evidence codes: IEA electronic annotation

Genes annotated directly (2):
- CALCRL (calcitonin receptor like receptor): enables, IEA
- CALCR (calcitonin receptor): enables, IEA
